Gene set: WP_NUCLEOTIDE_BINDING_OLIGOMERIZATION_DOMAIN_NOD_PATHWAY
Species: Homo sapiens
Database: MSigDB 2026.2.Hs, WikiPathways
Description: Nucleotide binding oligomerization domain NOD pathway
Exact source: WP1433

Members (41):
AAMP, ACAP1, AIM2, CARD6, CARD8, CARD9, CASP1, CASP5, CASP7, CASP8, CASP9, CHUK, COPS6, DUOX2, ERBIN, HSP90AA1, IKBKB, IKBKG, IL18, IL1B, MEFV, NAIP, NDUFA13, NFKBIA, NLRC4,
NLRP1, NLRP10, NLRP12, NLRP2, NLRP3, NLRP4, NLRP7, NOD1, NOD2, PRDM1, PYCARD, RAC1, RELA, RIPK2, SUGT1, XIAP
